# t55-gastrocnemius_male_8w

Organism: Rattus norvegicus (genes given as human orthologs)
Source: Harmonizome dataset MoTrPAC Rat Endurance Exercise Training
Set type: tissue sample
Association: gene-tissue sample association by differential expression of gene across tissue samples
Measurement: gene expression by RNA-seq

rat tissue sample identified by [tissue]_[sex]_[age in weeks] (Molecular Transducers of Physical Activity Consortium)

High expression (116):
- ASIC1 (acid sensing ion channel subunit 1)
- RAB7A (RAB7A, member RAS oncogene family)
- CYREN (cell cycle regulator of NHEJ)
- FBXO32 (F-box protein 32)
- IQSEC2 (IQ motif and Sec7 domain ArfGEF 2)
- DDB2 (damage specific DNA binding protein 2)
- TRAPPC4 (trafficking protein particle complex subunit 4)
- MICALL1 (MICAL like 1)
- FBXL6 (F-box and leucine rich repeat protein 6)
- MITD1 (microtubule interacting and trafficking domain containing 1)
- C2CD3 (C2 domain containing 3 centriole elongation regulator)
- AGFG2 (ArfGAP with FG repeats 2)
- SYMPK (symplekin scaffold protein)
- HOXB5 (homeobox B5)
- POLQ (DNA polymerase theta)
- TBX3 (T-box transcription factor 3)
- HERC2 (HECT and RLD domain containing E3 ubiquitin protein ligase 2)
- ABCG4 (ATP binding cassette subfamily G member 4)
- AUTS2 (activator of transcription and developmental regulator AUTS2)
- TTC21A (tetratricopeptide repeat domain 21A)
- PCDH17 (protocadherin 17)
- THSD1 (thrombospondin type 1 domain containing 1)
- CDK10 (cyclin dependent kinase 10)
- SLC52A1 (solute carrier family 52 member 1)
- GP1BA (glycoprotein Ib platelet subunit alpha)
- CLK3 (CDC like kinase 3)
- DHRS1 (dehydrogenase/reductase 1)
- TAF6 (TATA-box binding protein associated factor 6)
- TMEM63C (transmembrane protein 63C)
- TRMT10B (tRNA methyltransferase 10B)
- DXO (decapping exoribonuclease)
- CBX2 (chromobox 2)
- SEZ6 (seizure related 6 homolog)
- KIF20A (kinesin family member 20A)
- TCAF1 (TRPM8 channel associated factor 1)
- HDHD5 (haloacid dehalogenase like hydrolase domain containing 5)
- GSTT2 (glutathione S-transferase theta 2 (gene/pseudogene))
- ABO (ABO, alpha 1-3-N-acetylgalactosaminyltransferase and alpha 1-3-galactosyltransferase)
- TMEM81 (transmembrane protein 81)
- TMEM255A (transmembrane protein 255A)
- LNX2 (ligand of numb-protein X 2)
- TENT4A (terminal nucleotidyltransferase 4A)
- SELENOO (selenoprotein O)
- CEP85L (centrosomal protein 85L)
- CHCHD6 (coiled-coil-helix-coiled-coil-helix domain containing 6)
- RNASEH2A (ribonuclease H2 subunit A)
- CFAP20DC (CFAP20 domain containing)
- GPATCH2 (G-patch domain containing 2)
- HINT2 (histidine triad nucleotide binding protein 2)
- TMTC2 (transmembrane O-mannosyltransferase targeting cadherins 2)
- SETD1A (SET domain containing 1A, histone lysine methyltransferase)
- MICB (MHC class I polypeptide-related sequence B)
- EXPH5 (exophilin 5)
- MAN1A2 (mannosidase alpha class 1A member 2)
- TUBG1 (tubulin gamma 1)
- KLHL17 (kelch like family member 17)
- SETD6 (SET domain containing 6, protein lysine methyltransferase)
- LONRF3 (LON peptidase N-terminal domain and ring finger 3)
- UCKL1 (uridine-cytidine kinase 1 like 1)
- WDR31 (WD repeat domain 31)
- SLC25A28 (solute carrier family 25 member 28)
- ATG7 (autophagy related 7)
- TK1 (thymidine kinase 1)
- NPR3 (natriuretic peptide receptor 3)
- ZBTB9 (zinc finger and BTB domain containing 9)
- RMC1 (regulator of MON1-CCZ1)
- DNAJB14 (DnaJ heat shock protein family (Hsp40) member B14)
- SNX32 (sorting nexin 32)
- GATD1 (glutamine amidotransferase class 1 domain containing 1)
- TFCP2 (transcription factor CP2)
- PYGO2 (pygopus family PHD finger 2)
- MROH1 (maestro heat like repeat family member 1)
- EXOSC9 (exosome component 9)
- UBR2 (ubiquitin protein ligase E3 component n-recognin 2)
- CEP131 (centrosomal protein 131)
- NUP188 (nucleoporin 188)
- MET (MET proto-oncogene, receptor tyrosine kinase)
- NELFE (negative elongation factor complex member E)
- TYW2 (tRNA wybutosine-synthesizing protein 2)
- IFI44 (interferon induced protein 44)
- MRGBP (MRG domain binding protein)
- DGLUCY (D-glutamate cyclase)
- RBCK1 (RANBP2-type and C3HC4-type zinc finger containing 1)
- VMA22 (vacuolar ATPase assembly factor VMA22)
- SIRAL2 (SIR2 antiphage like 2)
- PARP12 (poly(ADP-ribose) polymerase family member 12)
- FBXO6 (F-box protein 6)
- SKIC2 (SKI2 subunit of superkiller complex)
- REV3L (REV3 like, DNA directed polymerase zeta catalytic subunit)
- LRRC8E (leucine rich repeat containing 8 VRAC subunit E)
- POP4 (POP4 ribonuclease P/MRP subunit)
- L3MBTL3 (L3MBTL histone methyl-lysine binding protein 3)
- PARP3 (poly(ADP-ribose) polymerase family member 3)
- PEX10 (peroxisomal biogenesis factor 10)
- CFAP126 (cilia and flagella associated protein 126)
- EEFSEC (eukaryotic elongation factor, selenocysteine-tRNA specific)
- SENP3 (SUMO specific peptidase 3)
- PNRC1 (proline rich nuclear receptor coactivator 1)
- LDLRAD1 (low density lipoprotein receptor class A domain containing 1)
- CHERP (calcium homeostasis endoplasmic reticulum protein)
- ROGDI (rogdi atypical leucine zipper)
- SLC25A37 (solute carrier family 25 member 37)
- ALOX12 (arachidonate 12-lipoxygenase, 12S type)
- PIGO (phosphatidylinositol glycan anchor biosynthesis class O)
- TRAPPC5 (trafficking protein particle complex subunit 5)
- SOX18 (SRY-box transcription factor 18)
- ARHGEF26 (Rho guanine nucleotide exchange factor 26)
- ULK1 (unc-51 like autophagy activating kinase 1)
- FAM199X (family with sequence similarity 199, X-linked)
- NDUFAF1 (NADH:ubiquinone oxidoreductase complex assembly factor 1)
- COMMD4 (COMM domain containing 4)
- THAP7 (THAP domain containing 7)
- PDCD6 (programmed cell death 6)
- RNF145 (ring finger protein 145)
- SKIC8 (SKI8 subunit of superkiller complex)
- UCK1 (uridine-cytidine kinase 1)

Low expression (150):
- VAT1L (vesicle amine transport 1 like)
- PHACTR3 (phosphatase and actin regulator 3)
- SERP1 (stress associated endoplasmic reticulum protein 1)
- REEP2 (receptor accessory protein 2)
- ANKRD29 (ankyrin repeat domain 29)
- RBM39 (RNA binding motif protein 39)
- GOLGA7 (golgin A7)
- SOX10 (SRY-box transcription factor 10)
- FUS (FUS DNA/RNA binding protein)
- NOX1 (NADPH oxidase 1)
- RNF13 (ring finger protein 13)
- ADAMTS17 (ADAM metallopeptidase with thrombospondin type 1 motif 17)
- CLSTN3 (calsyntenin 3)
- PSPH (phosphoserine phosphatase)
- G3BP2 (G3BP stress granule assembly factor 2)
- FA2H (fatty acid 2-hydroxylase)
- PDE1B (phosphodiesterase 1B)
- CHTF18 (chromosome transmission fidelity factor 18)
- LMAN2 (lectin, mannose binding 2)
- SLC22A15 (solute carrier family 22 member 15)
- SSTR3 (somatostatin receptor 3)
- SLC25A25 (solute carrier family 25 member 25)
- ANKRD55 (ankyrin repeat domain 55)
- UGT8 (UDP glycosyltransferase 8)
- SNX6 (sorting nexin 6)
- GPRASP2 (G protein-coupled receptor associated sorting protein 2)
- SPINT1 (serine peptidase inhibitor, Kunitz type 1)
- BZW1 (basic leucine zipper and W2 domains 1)
- ERI1 (exoribonuclease 1)
- RTEL1 (regulator of telomere elongation helicase 1)
- LAPTM4A (lysosomal protein transmembrane 4 alpha)
- PTPN1 (protein tyrosine phosphatase non-receptor type 1)
- PPP2R5E (protein phosphatase 2 regulatory subunit B'epsilon)
- LUC7L (LUC7 like)
- RNF139 (ring finger protein 139)
- RHOA (ras homolog family member A)
- LDLR (low density lipoprotein receptor)
- TRMT13 (tRNA methyltransferase 13)
- IFT80 (intraflagellar transport 80)
- HPRT1 (hypoxanthine phosphoribosyltransferase 1)
- RIMS2 (regulating synaptic membrane exocytosis 2)
- DNAJB4 (DnaJ heat shock protein family (Hsp40) member B4)
- ARL6IP1 (ARL6 interacting reticulophagy regulator 1)
- MSI1 (musashi RNA binding protein 1)
- KCNA2 (potassium voltage-gated channel subfamily A member 2)
- GPR37L1 (G protein-coupled receptor 37 like 1)
- SOX8 (SRY-box transcription factor 8)
- AMBRA1 (autophagy and beclin 1 regulator 1)
- NT5DC1 (5'-nucleotidase domain containing 1)
- SHMT1 (serine hydroxymethyltransferase 1)
- RBM12B (RNA binding motif protein 12B)
- PHF21B (PHD finger protein 21B)
- RAB18 (RAB18, member RAS oncogene family)
- MRTFA (myocardin related transcription factor A)
- XPO4 (exportin 4)
- TM9SF2 (transmembrane 9 superfamily member 2)
- PRPS2 (phosphoribosyl pyrophosphate synthetase 2)
- RAB11B (RAB11B, member RAS oncogene family)
- PDE8B (phosphodiesterase 8B)
- HMGB3 (high mobility group box 3)
- ATXN7L3B (ataxin 7 like 3B)
- EXOG (exo/endonuclease G)
- SLIT2 (slit guidance ligand 2)
- SLC4A3 (solute carrier family 4 member 3)
- CD82 (CD82 molecule)
- FBXL2 (F-box and leucine rich repeat protein 2)
- MBL2 (mannose binding lectin 2)
- MARCKS (myristoylated alanine rich protein kinase C substrate)
- KNTC1 (kinetochore associated 1)
- SLC38A6 (solute carrier family 38 member 6)
- ITM2A (integral membrane protein 2A)
- TTC9C (tetratricopeptide repeat domain 9C)
- TBC1D10A (TBC1 domain family member 10A)
- SSR2 (signal sequence receptor subunit 2)
- SLC16A13 (solute carrier family 16 member 13)
- VPS54 (VPS54 subunit of GARP complex)
- SMC4 (structural maintenance of chromosomes 4)
- ACP5 (acid phosphatase 5, tartrate resistant)
- PAPSS1 (3'-phosphoadenosine 5'-phosphosulfate synthase 1)
- PAQR6 (progestin and adipoQ receptor family member 6)
- OTULINL (OTU deubiquitinase with linear linkage specificity like)
- PIH1D2 (PIH1 domain containing 2)
- ADGRB1 (adhesion G protein-coupled receptor B1)
- SGK3 (serum/glucocorticoid regulated kinase family member 3)
- PRRG4 (proline rich and Gla domain 4)
- SCARB2 (scavenger receptor class B member 2)
- CADM4 (cell adhesion molecule 4)
- MAL (mal, T cell differentiation protein (MAL blood group))
- TYRO3 (TYRO3 protein tyrosine kinase)
- MTHFS (methenyltetrahydrofolate synthetase)
- ZC3H12A (zinc finger CCCH-type containing 12A)
- VANGL2 (VANGL planar cell polarity protein 2)
- BOK (BCL2 family apoptosis regulator BOK)
- CADM2 (cell adhesion molecule 2)
- TTC7A (tetratricopeptide repeat domain 7A)
- WTAP (WT1 associated protein)
- CHD7 (chromodomain helicase DNA binding protein 7)
- MARF1 (meiosis regulator and mRNA stability factor 1)
- CERS6 (ceramide synthase 6)
- PDIA3 (protein disulfide isomerase family A member 3)
- MMRN2 (multimerin 2)
- MAP3K1 (mitogen-activated protein kinase kinase kinase 1)
- SMC6 (structural maintenance of chromosomes 6)
- EPHB1 (EPH receptor B1)
- MATN2 (matrilin 2)
- NES (nestin)
- PI15 (peptidase inhibitor 15)
- KLHL36 (kelch like family member 36)
- UBE2D3 (ubiquitin conjugating enzyme E2 D3)
- SRRM4 (serine/arginine repetitive matrix 4)
- MBTPS1 (membrane bound transcription factor peptidase, site 1)
- SLC7A5 (solute carrier family 7 member 5)
- ORC4 (origin recognition complex subunit 4)
- PDCD10 (programmed cell death 10)
- SPNS3 (SPNS lysolipid transporter 3, sphingosine-1-phosphate (putative))
- FBXO11 (F-box protein 11)
- DUOX2 (dual oxidase 2)
- GNPTG (N-acetylglucosamine-1-phosphate transferase subunit gamma)
- TRA2B (transformer 2 beta homolog)
- LARP7 (La ribonucleoprotein 7, transcriptional regulator)
- PON2 (paraoxonase 2)
- IFI44L (interferon induced protein 44 like)
- TEDC2 (tubulin epsilon and delta complex 2)
- PDP2 (pyruvate dehydrogenase phosphatase catalytic subunit 2)
- FGF1 (fibroblast growth factor 1)
- HCN4 (hyperpolarization activated cyclic nucleotide gated potassium channel 4)
- AMN1 (antagonist of mitotic exit network 1 homolog)
- PRRT4 (proline rich transmembrane protein 4)
- CCL11 (C-C motif chemokine ligand 11)
- SMURF2 (SMAD specific E3 ubiquitin protein ligase 2)
- CTCF (CCCTC-binding factor)
- RABIF (RAB interacting factor)
- ARF4 (ARF GTPase 4)
- EPCAM (epithelial cell adhesion molecule)
- RAB14 (RAB14, member RAS oncogene family)
- CHTOP (chromatin target of PRMT1)
- ARRB1 (arrestin beta 1)
- SPCS3 (signal peptidase complex subunit 3)
- MLYCD (malonyl-CoA decarboxylase)
- CAB39 (calcium binding protein 39)
- NAGK (N-acetylglucosamine kinase)
- DNAJC7 (DnaJ heat shock protein family (Hsp40) member C7)
- GNAI1 (G protein subunit alpha i1)
- LNPK (lunapark, ER junction formation factor)
- MYL12A (myosin light chain 12A)
- ULK2 (unc-51 like autophagy activating kinase 2)
- FOXO6 (forkhead box O6)
- DCLK1 (doublecortin like kinase 1)
- PMFBP1 (polyamine modulated factor 1 binding protein 1)
- DEK (DEK proto-oncogene)
